# exostosis

Organism: Mus musculus
Source: Mouse Genome Informatics, Mammalian Phenotype annotations of single-gene genotypes

a projection of bone, sometimes a benign tumor (osteochondroma), that is capped by cartilage and arises from a bone that develops from cartilage; these usually arise on the joints of bones and are most commonly found on ribs, and also the ankles, knees, shoulders, elbows and hips

Genes whose perturbation gives this phenotype (8):
- Cibar1 (CBY1 interacting BAR domain containing 1): Cibar1<tm1b(KOMP)Wtsi>/Cibar1<tm1b(KOMP)Wtsi> PMID:30395363
- Enpp1 (ectonucleotide pyrophosphatase/phosphodiesterase 1): Enpp1<m1Amgn>/Enpp1<m1Amgn> PMID:19419305
- Ext2 (exostosin glycosyltransferase 2): Ext2<tm1Werb>/Ext2<+> PMID:16236767
- Ids (iduronate 2-sulfatase): Ids<tm1Eto>/Ids<tm1Eto> PMID:22704483
- Ift140 (intraflagellar transport 140): Ift140<cauli>/Ift140<cauli> PMID:24009529
- Mecom (MDS1 and EVI1 complex locus): Mecom<tm1Aspe>/Mecom<tm1Aspe> PMID:24316420
- Mitf (melanogenesis associated transcription factor): Mitf<mi-ew>/Mitf<mi-ew> PMID:11930005
- Phex (phosphate regulating endopeptidase homolog, X-linked): Phex<Ska1>/Phex<Ska1> PMID:12414538; Phex<Ska1>/Phex<+> PMID:12414538; Phex<Ska1>/Y PMID:12414538

Identifier: MP:0009877
Parent terms: is a abnormal bone structure
